Phenotype: abnormal aortic arch and aortic arch branch attachment
Species: Mus musculus
Database: Mouse Genome Informatics, Mammalian Phenotype annotations of single-gene genotypes
Description: any anomaly of the connection site of the aortic branches to the aortic arch, including the attachment sites for the left common carotid artery, the left subclavian artery, and the brachiocephalic trunk which further splits to form the right subclavian artery and the right common carotid artery
Identifier: MP:0010464
Synonyms: aortic arch branch abnormality
Parent terms: is a abnormal aortic arch morphology
Child terms with annotated genes: aberrant origin of the right subclavian artery (34); isolation of the left subclavian artery (1); persistent ductus caroticus (2)

Genes whose perturbation gives this phenotype (9):
- Aldh1a2 (aldehyde dehydrogenase family 1, subfamily A2): Aldh1a2<tm1Dll>/Aldh1a2<tm1Dll> PMID:12563036
- b2b1594Clo: b2b1594Clo/b2b1594Clo
- b2b191Clo: b2b191Clo/b2b191Clo
- b2b2738Clo: b2b2738Clo/b2b2738Clo
- b2b370Clo: b2b370Clo/b2b370Clo
- Del(16Dgcr2-Hira)1Rak: Del(16Dgcr2-Hira)1Rak/+ PMID:11239417
- Fbln5 (fibulin 5): Fbln5<tm1Eno>/Fbln5<tm1Eno> PMID:11805834
- Gja5 (gap junction protein, alpha 5): Gja5<tm1Paul>/Gja5<+> PMID:12842919
- Nrp1 (neuropilin 1): Nrp1<tm1Hfu>/Nrp1<tm1Hfu> PMID:10518505

Further genes annotated to more specific terms (33):
- Brd2 (bromodomain containing 2)
- Chrd (chordin)
- Chtop (chromatin target of PRMT1)
- Cited2 (Cbp/p300-interacting transactivator, with Glu/Asp-rich carboxy-terminal domain, 2)
- Cmip (c-Maf inducing protein)
- Col4a2 (collagen, type IV, alpha 2)
- Crkl (Crk like proto-oncogene, adaptor protein)
- Dnah11 (dynein, axonemal, heavy chain 11)
- Ece1 (endothelin converting enzyme 1)
- Ednra (endothelin receptor type A)
- Eya1 (EYA transcriptional coactivator and phosphatase 1)
- Fbln1 (fibulin 1)
- Fgf15 (fibroblast growth factor 15)
- Gbx2 (gastrulation brain homeobox 2)
- H13 (histocompatibility 13)
- Hoxa1 (homeobox A1)
- Kat6a (K(lysine) acetyltransferase 6A)
- Ltap1 (lipid transport auxiliary protein 1)
- Morc2a (microrchidia 2A)
- Myo9a (myosin IXa)
- Nsun2 (NOL1/NOP2/Sun domain family member 2)
- Pax3 (paired box 3)
- Pax9 (paired box 9)
- Plxnd1 (plexin D1)
- Prmt7 (protein arginine N-methyltransferase 7)
- Rala (Ras like proto-oncogene A)
- Sec24b (SEC24 homolog B, COPII coat complex component)
- Tbx1 (T-box 1)
- Tcf7l2 (transcription factor 7 like 2, T cell specific, HMG box)
- Tfap2a (transcription factor AP-2, alpha)
- Tgfb2 (transforming growth factor, beta 2)
- Vangl2 (VANGL planar cell polarity 2)
- Vegfa (vascular endothelial growth factor A)
